post-traumatic stress disorder
Homo sapiens, Rat Genome Database disease ontology annotations

An anxiety disorder which results from a traumatic experience that results in psychological trauma.

Identifier: DOID:2055
Synonyms: acute post traumatic stress disorder; chronic post traumatic stress disorder; delayed onset post traumatic stress disorder; post-traumatic neuroses; posttraumatic neuroses; posttraumatic stress disorder
Parent terms: is a anxiety disorder; is a acute stress disorder
Evidence codes: EXP inferred from experiment; IAGP association of genotype and phenotype; IEP expression pattern; ISO sequence orthology

Genes annotated directly (22):
- ANK3 (ankyrin 3): IAGP PMID:23796624
- BAX (BCL2 associated X, apoptosis regulator): ISO PMID:23381833
- BCL2 (BCL2 apoptosis regulator): ISO PMID:23381833
- BDNF (brain derived neurotrophic factor): susceptibility, IAGP PMID:23319005 | treatment, ISO PMID:28791385
- CACNA1C (calcium voltage-gated channel subunit alpha1 C): IAGP from ClinVar PMID:32332995
- CASP12 (caspase 12 (gene/pseudogene)): ISO PMID:25331812
- CASP9 (caspase 9): ISO PMID:25331812
- CNR1 (cannabinoid receptor 1): EXP from CTD PMID:34262461
- CNR2 (cannabinoid receptor 2): EXP from CTD PMID:34262461
- FKBP5 (FKBP prolyl isomerase 5): IAGP from ClinVar PMID:18349090
- FOS (Fos proto-oncogene, AP-1 transcription factor subunit): disease progression, ISO PMID:27421892
- GRIN2A (glutamate ionotropic receptor NMDA type subunit 2A): treatment, ISO PMID:28791385
- HSPA5 (heat shock protein family A (Hsp70) member 5): ISO PMID:25331812
- IL2 (interleukin 2): IEP PMID:21714072
- MDM2 (MDM2 proto-oncogene): ISO PMID:23174211
- NR3C1 (nuclear receptor subfamily 3 group C member 1): ISO PMID:21584742
- NTRK2 (neurotrophic receptor tyrosine kinase 2): ISO PMID:20863519
- OPRM1 (opioid receptor mu 1): severity, IAGP PMID:22143634
- PDIA3 (protein disulfide isomerase family A member 3): ISO PMID:25331812
- SIGMAR1 (sigma receptor chaperone 1): treatment, ISO PMID:28791385
- TPH2 (tryptophan hydroxylase 2): treatment, ISO PMID:31494960
- WFS1 (wolframin ER transmembrane glycoprotein): treatment, ISO PMID:17968352
